Organism: Drosophila melanogaster
Source: Gene Ontology annotations
Aspect: biological process
Evidence codes: IEA electronic annotation

Genes annotated directly (2):
- CNT2 (Concentrative nucleoside transporter 2): involved in, IEA
- w (white): involved in, IEA

GO term: guanine nucleotide transmembrane transport
The process in which a guanyl nucleotide is transported across a membrane.
Identifier: GO:1903790
Synonyms: guanyl nucleotide transmembrane transport
Parent terms: is a guanine nucleotide transport; is a purine-containing compound transmembrane transport; is a nucleotide transmembrane transport
